Gene list: TG(18:4(6Z,9Z,12Z,15Z)/18:1(9Z)/18:4(6Z,9Z,12Z,15Z))
Species: Homo sapiens
Database: Harmonizome dataset HMDB Metabolites of Enzymes
Link: http://www.hmdb.ca/metabolites/HMDB55417
Set type: metabolite
Association: protein-metabolite associations by manual literature curation
Measurement: association by literature curation

Genes (34):
- APOA1 (apolipoprotein A1)
- APOA4 (apolipoprotein A4)
- APOA5 (apolipoprotein A5)
- APOB (apolipoprotein B)
- APOC3 (apolipoprotein C3)
- APOE (apolipoprotein E)
- CD36 (CD36 molecule (CD36 blood group))
- CEL (carboxyl ester lipase)
- CES1 (carboxylesterase 1)
- CETP (cholesteryl ester transfer protein)
- CPT1A (carnitine palmitoyltransferase 1A)
- CPT1B (carnitine palmitoyltransferase 1B)
- CPT2 (carnitine palmitoyltransferase 2)
- DGAT1 (diacylglycerol O-acyltransferase 1)
- DGAT2 (diacylglycerol O-acyltransferase 2)
- LIPA (lipase A, lysosomal acid type)
- LIPC (lipase C, hepatic type)
- LIPE (lipase E, hormone sensitive type)
- LIPF (lipase F, gastric type)
- LIPG (lipase G, endothelial type)
- LPL (lipoprotein lipase)
- MGLL (monoglyceride lipase)
- MOGAT1 (monoacylglycerol O-acyltransferase 1)
- MOGAT2 (monoacylglycerol O-acyltransferase 2)
- MOGAT3 (monoacylglycerol O-acyltransferase 3)
- MTTP (microsomal triglyceride transfer protein)
- P4HB (prolyl 4-hydroxylase subunit beta)
- PLB1 (phospholipase B1)
- PNLIP (pancreatic lipase)
- PNLIPRP1 (pancreatic lipase related protein 1)
- PNLIPRP2 (pancreatic lipase related protein 2 (gene/pseudogene))
- PNPLA3 (patatin like domain 3, 1-acylglycerol-3-phosphate O-acyltransferase)
- PNPLA4 (patatin like domain 4, phospholipase and triacylglycerol lipase)
- SLC27A1 (solute carrier family 27 member 1)
